central nervous system myelination
Danio rerio, Gene Ontology annotations

The process in which neuronal axons and dendrites become coated with a segmented lipid-rich sheath (myelin) to enable faster and more energetically efficient conduction of electrical impulses. The sheath is formed by the cell membranes of oligodendrocytes in the central nervous system. Adjacent myelin segments are separated by a non-myelinated stretch of axon called a node of Ranvier.

Identifier: GO:0022010
Synonyms: myelination in central nervous system
Parent terms: is a axon ensheathment in central nervous system; is a myelination; part of oligodendrocyte development
Child terms with annotated genes: central nervous system myelin maintenance (1); central nervous system myelin formation (2)
Aspect: biological process
Evidence codes: IBA biological aspect of ancestor; IMP mutant phenotype

Genes annotated directly (6):
- chd7 (chromodomain helicase DNA binding protein 7): acts upstream of or within, IMP PMID:37686337
- il7r (interleukin 7 receptor): acts upstream of or within, IMP PMID:28415697
- myrf (myelin regulatory factor): acts upstream of or within, IMP PMID:34544838
- pard3ab (par-3 family cell polarity regulator alpha, b): acts upstream of or within, IMP PMID:22128191
- plp1b (proteolipid protein 1b): involved in, IBA
- znf16l (zinc finger protein 16 like): involved in, IMP PMID:26459222

Further genes annotated to more specific terms (2):
- foxa2 (forkhead box A2)
- tenm4 (teneurin transmembrane protein 4)
